Organism: Drosophila melanogaster
Source: Gene Ontology annotations
Aspect: biological process
Evidence codes: IMP mutant phenotype

Genes annotated directly (1):
- smg (smaug): involved in, IMP PMID:15723788

Further genes annotated to more specific terms (74):
- alphaTub67C (alpha-Tubulin at 67C)
- Arc1 (Activity-regulated cytoskeleton associated protein 1)
- BicD (Bicaudal D)
- Cbp20 (cap binding protein 20)
- Cbp80 (cap binding protein 80)
- CG12782 (uncharacterized protein)
- CG1421 (uncharacterized protein)
- CG14712 (uncharacterized protein)
- CG18259 (uncharacterized protein)
- CG43711 (uncharacterized protein)
- CG6961 (uncharacterized protein)
- CG7907 (uncharacterized protein)
- CG8149 (uncharacterized protein)
- CG9915 (uncharacterized protein)
- Dbp80 (Dead box protein 80)
- DCTN1-p150 (Dynactin 1, p150 subunit)
- DCTN2-p50 (Dynactin 2, p50 subunit)
- Dhc64C (Dynein heavy chain 64C)
- Dlic (Dynein light intermediate chain)
- dsx-c73A (doublesex cognate 73A)
- e(y)2 (enhancer of yellow 2)
- e(y)2b (enhancer of yellow 2b)
- egl (egalitarian)
- Fmr1 (Fragile X messenger ribonucleoprotein 1)
- Gle1 (Gle1 RNA export mediator)
- Hel25E (Helicase at 25E)
- Hpr1 (Hpr1)
- mbo (members only)
- Mgtor (Megator)
- Moe (Moesin)
- mRpL18 (mitochondrial ribosomal protein L18)
- ncd (non-claret disjunctional)
- Ntf-2 (Nuclear transport factor-2)
- Ntf-2r (Nuclear transport factor-2-related)
- Nup107 (Nucleoporin 107kD)
- Nup133 (Nucleoporin 133kD)
- Nup153 (Nucleoporin 153kD)
- Nup154 (Nucleoporin 154kD)
- Nup160 (Nucleoporin 160kD)
- Nup188 (Nucleoporin 188kDa)
- Nup214 (Nucleoporin 214kD)
- Nup358 (Nucleoporin 358kD)
- Nup62 (Nucleoporin 62kD)
- Nup75 (Nucleoporin 75kD)
- Nup93-1 (Nucleoporin 93kD-1)
- Nup93-2 (Nucleoporin 93kD-2)
- Nup98-96 (Nucleoporin 98-96kD)
- nxf2 (nuclear RNA export factor 2)
- Nxf3 (Nuclear export factor 3)
- Nxt1 (NTF2-related export protein 1)
- PCID2 (PCI domain-containing protein 2)
- Phax (Phosphorylated adaptor for RNA export)
- Rae1 (Rae1)
- Ran (Ran)
- Ran-like (Ran-like)
- Ranbp21 (Ranbp21)
- Ref1 (RNA and export factor binding protein 1)
- Ref2 (RNA and export factor binding protein 2)
- sbr (small bristles)
- Sem1 (Suppressor of exocyst mutations 1)
- SF2 (Splicing factor 2)
- Sgf11 (SAGA associated factor 11kDa)
- Slbp (Stem-loop binding protein)
- Snup (Snurportin)
- sqd (squid)
- tex (tex)
- tho2 (tho2)
- thoc5 (thoc5)
- thoc6 (thoc6)
- thoc7 (thoc7)
- Tom20 (Translocase of outer membrane 20)
- tomboy20 (tomboy20)
- tsu (tsunagi)
- xmas (xmas)

GO term: establishment of RNA localization
The directed movement of RNA to a specific location.
Identifier: GO:0051236
Synonyms: establishment of RNA localisation; RNA positioning; RNA recruitment
Parent terms: is a establishment of localization; part of RNA localization
Child terms with annotated genes: establishment of germ plasm mRNA localization (1); RNA transport (73)
